# P04386 Histamine H2 receptor mediated signaling pathway

Organism: Rattus norvegicus
Source: miEAA, miRWalk Pathways mature

microRNAs (1):
- rno-miR-290
